GO term: artery vasodilation involved in baroreceptor response to increased systemic arterial blood pressure
Species: Rattus norvegicus
Database: Gene Ontology annotations
Description: An increase in the internal diameter of an artery, triggered by vasomotor suppression, during the chemoreceptor response to decreased blood pressure.
Identifier: GO:0001984
Synonyms: vasodilation of artery involved in baroreceptor response to increased systemic arterial blood pressure
Parent terms: is a vasodilation; part of baroreceptor response to increased systemic arterial blood pressure
Aspect: biological process
Evidence codes: ISO sequence orthology

Genes annotated directly (1):
- Calca (calcitonin-related polypeptide alpha): acts upstream of or within, ISO
